Organism: Macaca mulatta
Source: Gene Ontology annotations
Aspect: biological process
Evidence codes: IEA electronic annotation

Genes annotated directly (1):
- ALOX12 (arachidonate 12-lipoxygenase, 12S type): involved in, IEA

Further genes annotated to more specific terms (1):
- ALOX5 (arachidonate 5-lipoxygenase)

GO term: leukotriene A4 metabolic process
The chemical reactions and pathways involving leukotriene A4.
Identifier: GO:1901751
Synonyms: leukotriene A4 metabolism
Parent terms: is a long-chain fatty acid metabolic process; is a leukotriene metabolic process; is a epoxide metabolic process; is a fatty acid derivative metabolic process
Child terms with annotated genes: leukotriene A4 biosynthetic process (1)
